Phenotype: protein/peptide modification: normal
Species: Candida albicans SC5314
Database: Candida Genome Database phenotype annotations
Description: The covalent modification of a specified protein.

Genes whose perturbation gives this phenotype (1):
- PMT6 (dolichyl-phosphate-mannose-protein mannosyltransferase): null, homozygous diploid, classical genetics, Als1p is normally glycosylated PMID:10809683
